Zaki syndrome
Xenopus laevis, Alliance of Genome Resources disease annotations

A syndrome characterized by developmental delay, progressive microcephaly, short stature, and dysmorphic features including sparse scalp hair, cupped ears, wide nose and mouth, short philtrum, and high-arched palate that has material basis in homozygous or compound heterozygous mutation in the WLS gene on chromosome 1p31.3. Additional variable features may include ocular, skeletal, cardiac, and renal anomalies.

Identifier: DOID:0070473
Synonyms: MICROCEPHALY, PROGRESSIVE, WITH DEVELOPMENTAL DELAY, CUPPED EARS, AND DYSMORPHIC FEATURES; WLS-RELATED CONDITION; WLS SYNDROME; ZKS
Parent terms: is a autosomal recessive disease; is a microcephaly; is a syndrome; is a Congenital Abnormalities; is a Dwarfism; is a Developmental Disabilities
Evidence codes: IEA electronic annotation

Associated genes (2):
- wls.L (wntless Wnt ligand secretion mediator L homeolog): implicated via orthology, IEA based on WLS (Hsa)
- wls.S (wntless Wnt ligand secretion mediator S homeolog): implicated via orthology, IEA based on WLS (Hsa)
